# protein retention in ER lumen

Organism: Sus scrofa
Source: Gene Ontology annotations
Aspect: biological process
Evidence codes: IBA biological aspect of ancestor; IEA electronic annotation

The retention in the endoplasmic reticulum (ER) lumen of soluble resident proteins. Sorting receptors retrieve proteins with ER localization signals, such as KDEL and HDEL sequences or some transmembrane domains, that have escaped to the cis-Golgi network and return them to the ER. Abnormally folded proteins and unassembled subunits are also selectively retained in the ER.

Genes annotated directly (5):
- KDELR3 (KDEL endoplasmic reticulum protein retention receptor 3): involved in, IEA
- ERLEC1 (endoplasmic reticulum lectin 1): involved in, IBA
- KDELR2 (KDEL endoplasmic reticulum protein retention receptor 2): involved in, IEA; IBA
- KDELR1 (KDEL endoplasmic reticulum protein retention receptor 1): involved in, IEA; IBA
- OS9 (OS9 endoplasmic reticulum lectin): involved in, IBA; IEA

Identifier: GO:0006621
Parent terms: is a maintenance of protein localization in endoplasmic reticulum
